Organism: Homo sapiens
Source: ChEA3 tissue library, innate immunity
Content: genes co-expressed with the factor in samples of this tissue

Co-expressed genes (300):
STMN4, AGAP1, ENO2, PGAP4, CNN3, NREP, TMEM132C, KCNQ2, NYAP1, LRIG1, SLAIN1, PRR36, RAB6B, PCP4L1, NSG2, POU3F3, FEZ1, NDRG4, SHC3, TRIB2, KIF3C, KIF5A, CALB2, IRX2, BRSK2,
IRX1, MPP2, DPYSL5, SBK1, SORBS1, SYT13, SEPTIN3, ELMOD1, GOLGA2P10, CADPS, FIBIN, RCOR2, DPYSL4, DAB2IP, PPFIA2, TUBB2B, ZNF521, RBFOX1, SCN3B, FGF11, LMTK3, SYT11, RGS8, CTNND2, DPYSL3,
NMNAT2, EFNB3, CRMP1, DISP3, CACHD1, PCDHB2, TRIM9, BNIP3, NRXN2, DCLK2, TUB, PKIA, GNAO1, POU4F1, KAZN, SLC17A6, VAT1L, MTURN, CLIP3, ARFGEF3, ROBO1, VANGL2, PAM, FNBP1L, APBA2,
SV2A, KIF26B, ATCAY, ARHGEF25, ZNF536, GNG2, WNT7A, L1CAM, SOX11, RBFOX2, ARHGAP21, ST8SIA2, ATP1A3, SCHIP1, PSD2, NCAN, TRIM2, DLG3, DPP10, KIF5C, SNAP91, SCG2, CASK, PCDHGB6, NEUROD6,
KLHDC8A, NOVA1, ZIC1, IGFBP2, TMEM35A, MAPT, DCLK1, LRP4, SLC35F1, TMEM178B, SOX9, STOX2, MAST1, MEX3A, MDGA1, ELAVL4, APLP1, B3GALNT1, SOBP, NOL4, MAP6, RGMB, SDK1, FAM171A1, NTM,
PNMA2, ANK2, REEP1, KIF21A, PTPRF, MN1, KIF1A, DNER, MAP9, DDAH1, KCNQ3, RAB3C, PTPRN2, NCAM2, RAB3A, PAK3, JAM2, MCF2L, MORN4, DIRAS1, ADGRB3, MLLT11, CNR1, ABI2, GRIA2,
PALM, ZIC2, UNC5D, GPM6B, NAP1L3, PDZD4, CXADR, DLG5, TRIM67, PPFIA4, CD24, POU3F2, PCDHGB4, EN1, IGDCC4, CTNNA2, TCAF1, AKAP6, ADCY1, GRIA3, KIF3A, SEMA6A, DZIP1, PODXL2, JPH4,
NUDT11, STMN2, DIRAS3, GRIK5, ABCA3, LRRTM2, DCX, SALL2, KIAA0408, SOX2, STMN3, PTPRD, NRXN1, GDPD2, SPTBN1, ADCYAP1, GOLGA2P7, EBF2, SIX2, CHL1, SYBU, MAPK8IP1, AUTS2, ROBO2, SLC10A4,
MARCHF4, NKAIN1, ID4, NPAS3, LDB2, CCDC184, OLFM1, PDZRN3, GPC2, ZNF853, CNTN1, MAPK10, MAGED4, KIAA1549L, MAGI1, TTC3, SEZ6L, ZNF532, NAPB, PPP2R2B, TMEFF1, KLC1, SEMA6D, MARK1, EBF3,
RP5-1187M17.10, UBE2QL1, MAGI3, DDR1, RUNX1T1, HTATSF1, NOVA2, ARK2C, CPE, PCDHGB7, CRB2, GRIA4, CDK5R1, RNF182, MAGED4B, TUBB4A, NRG3, WASF3, CACNA1H, GAREM1, IGSF3, DLG2, PJA1, IL17RD, IFT140,
CACNA2D1, B4GAT1, ELAVL2, VEGFA, CLSTN1, CDH2, WNT3, SERTAD4, PCGF2, CPLX2, B4GALNT4, PFN2, NR2F2, FHL1, GPM6A, MAP2, CASTOR3P, RP3-403A15.5, OBSL1, FMN2, MYT1L, TCEAL2, LMX1B, PEG3, LRRC7,
ADGRB2, ASXL3, DENND2A, PAK5, TFAP2B, GPRASP1, ZNF711, TSPAN5, ADCYAP1R1, NEO1, DBN1, HSDL1, PAX3, IGFBP5, CACNG8, PTPN21, BRSK1, RND2, HABP4, FRRS1L, GRIN2B, ENOX1, GRIA1, SOX4, USP22

Transcription factor: RXRG (retinoid X receptor gamma)
